# Primary bacterial peritonitis

Organism: Homo sapiens
Source: DisGeNET, all sources
Class: Disease or Syndrome

Score 0.1 to 0.3 (1):
- ALB (albumin)

Score below 0.1, mostly text-mined (38):
- NOD2 (nucleotide binding oligomerization domain containing 2)
- CRP (C-reactive protein)
- LBP (lipopolysaccharide binding protein)
- CCL2 (C-C motif chemokine ligand 2)
- SHBG (sex hormone binding globulin)
- TLR2 (toll like receptor 2)
- TNF (tumor necrosis factor)
- VEGFA (vascular endothelial growth factor A)
- SELENBP1 (selenium binding protein 1)
- CCHCR1 (coiled-coil alpha-helical rod protein 1)
- MIR155 (microRNA 155)
- ATP12A (ATPase H+/K+ transporting non-gastric alpha2 subunit)
- ATP4A (ATPase H+/K+ transporting subunit alpha)
- AZU1 (azurocidin 1)
- CD80 (CD80 molecule)
- CD69 (CD69 molecule)
- SLC26A3 (solute carrier family 26 member 3)
- FCGR1A (Fc gamma receptor Ia)
- PRMT1 (protein arginine methyltransferase 1)
- IFNG (interferon gamma)
- IL6 (interleukin 6)
- CXCL10 (C-X-C motif chemokine ligand 10)
- LCN2 (lipocalin 2)
- NECTIN1 (nectin cell adhesion molecule 1)
- SOD1 (superoxide dismutase 1)
- TRAF6 (TNF receptor associated factor 6)
- NR1I2 (nuclear receptor subfamily 1 group I member 2)
- ARHGEF1 (Rho guanine nucleotide exchange factor 1)
- XPR1 (xenotropic and polytropic retrovirus receptor 1)
- ATP6AP2 (ATPase H+ transporting accessory protein 2)
- CALCOCO2 (calcium binding and coiled-coil domain 2)
- KLRK1 (killer cell lectin like receptor K1)
- RETN (resistin)
- TIPE2 (TNF alpha induced protein 8 like 2)
- MIR186 (microRNA 186)
- MIR21 (microRNA 21)
- MIR223 (microRNA 223)
- KLRC4-KLRK1 (KLRC4-KLRK1 readthrough)

UMLS: C0275551
